Organism: Mus musculus
Source: MSigDB 2026.2.Mm, Mammalian Phenotype Ontology

Members (15):
- Aldh1a2 (aldehyde dehydrogenase family 1, subfamily A2)
- Chd7 (chromodomain helicase DNA binding protein 7)
- Chrd (chordin)
- Dlx5 (distal-less homeobox 5)
- Eya1 (EYA transcriptional coactivator and phosphatase 1)
- Fgf3 (fibroblast growth factor 3)
- Fgfr2 (fibroblast growth factor receptor 2)
- Gata3 (GATA binding protein 3)
- Gbx2 (gastrulation brain homeobox 2)
- Hoxa1 (homeobox A1)
- Lmo4 (LIM domain only 4)
- Ptch1 (patched 1)
- Rdh10 (retinol dehydrogenase 10 (all-trans))
- Tbx1 (T-box 1)
- Tcof1 (treacle ribosome biogenesis factor 1)

Gene list: MP_SMALL_OTIC_VESICLE
reduced size of the simple epithelial sac formed from the otic placode that gives rise to the structures of the inner ear
Exact source: MP:0004310
